# TRPM6

Organism: Homo sapiens
Source: miEAA, miRTarBase mature

microRNAs (40):
- hsa-miR-4753-5p
- hsa-miR-6768-3p
- hsa-miR-6511a-5p
- hsa-miR-5693
- hsa-miR-5196-5p
- hsa-miR-1827
- hsa-miR-1247-3p
- hsa-miR-450a-1-3p
- hsa-miR-5011-5p
- hsa-miR-671-5p
- hsa-miR-6074
- hsa-miR-410-3p
- hsa-miR-24-3p
- hsa-miR-650
- hsa-miR-1-3p
- hsa-miR-6499-3p
- hsa-miR-3913-5p
- hsa-miR-190a-3p
- hsa-miR-3163
- hsa-miR-455-3p
- hsa-miR-377-5p
- hsa-miR-887-5p
- hsa-miR-7977
- hsa-miR-4257
- hsa-miR-6516-5p
- hsa-miR-4284
- hsa-miR-3122
- hsa-miR-1277-5p
- hsa-miR-548c-3p
- hsa-miR-4755-3p
- hsa-miR-3612
- hsa-miR-4668-5p
- hsa-miR-6086
- hsa-miR-6513-5p
- hsa-miR-2467-3p
- hsa-miR-1910-3p
- hsa-miR-4786-3p
- hsa-miR-3940-3p
- hsa-miR-383-3p
- hsa-miR-4747-5p
